SLC52A2 (Homo sapiens): relations recorded in MSigDB transcription factor motif sets

SLC52A2 has its expression controlled by ELK1; TCF3.